Organism: Mus musculus
Source: UniBind robust binding sites (part 6 of 6)
Method: ChIP-seq peaks with a well-placed motif match, within 1000 bases of a transcription start site; from most of the collection's experiments

Genes with a site, most supported first, continued:
Gm43589, Mbnl1, Gm37488, Gm37279, Strit1, Gmps, Vmn2r2, Gm5847, Gm38233, Ptx3, Rsrc1, Mlf1, ENSMUSG00000103206, Gm10292, ENSMUSG00000102677, Gm35584, Mir15b, Mir16-2, Kpna4, Rpl32-ps1, Sptssb, Gm20754, Wdr49, Gm37685, Gm3513,
Fnip2, Gask1b, Gm37971, Gria2, Gm16000, Gucy1a1, Sfrp2, Fhdc1, Prss48, Snord73b, Fcrl1, Arhgef11, ENSMUSG00000093230, Hdgf, Hapln2, Gm19439, Gpatch4, Ttc24, Iqgap3, Mef2d, 1700113A16Rik, ENSMUSG00000097428, ENSMUSG00000097280, Gm3764, ENSMUSG00000092876,
Mir3093, Mir9-1, Cct3, Tsacc, Paqr6, Lmna, Khdc4, Gm43714, Syt11, Fdps, Scamp3, Muc1, Dpm3, Slc50a1, ENSMUSG00000086389, Shc1, Kcnn3, Adar, Il6ra, Gm42809, Hax1, Gm19710, Rab13, Rps27, Crtc2,
Snapin, Gm23464, S100a4, ENSMUSG00000077085, ENSMUSG00000082826, S100a11, S100a10, Them5, Gm38411, Lingo4, Snx27, Tuft1, ENSMUSG00000085250, BC021767, Selenbp2, Cgn, Pogz, Pi4kb, Tnfaip8l2, Gm128, Prune1, Anxa9, Mcl1, BC028528, Ca14,
Otud7b, Sf3b4, ENSMUSG00000097204, Bola1, H2ac21, Gm15444, H2ac18, Gm20634, ENSMUSG00000105610, H3c14, ENSMUSG00000097299, ENSMUSG00000097539, ENSMUSG00000064796, Terc, ENSMUSG00000098392, Rbm8a, 6330549D23Rik, Pex11b, Gm42957, Ankrd35, Gm43073, ENSMUSG00000085244, Tent5c, ENSMUSG00000053957, Gm12485,
Gm43463, Mab21l3, Nhlh2, Casq2, Vangl1, ENSMUSG00000089916, Gm43241, Gm42679, Gm42816, ENSMUSG00000106545, Dennd2c, Olfml3, Phtf1, Phtf1os, Slc16a1, Gm43581, Gm29560, Gm43584, ENSMUSG00000105355, Cttnbp2nl, Kcnd3, Kcnd3os, Gm43331, Rap1a, Ovgp1,
Cimap3, ENSMUSG00000106093, Dram2, Cept1, Kcna3, ENSMUSG00000050179, Kcna10, Kcnc4, Ubl4b, Ahcyl1, ENSMUSG00000105944, ENSMUSG00000089664, Gstm4, Ampd2, Gm12500, Gnai3, Gpr61, ENSMUSG00000092718, Gpsm2, Henmt1, ENSMUSG00000051638, Eeig2, Rnpc3, S1pr1, Gm9889,
Vcam1, ENSMUSG00000104607, Snx7, Dpyd, Gm42804, Ptbp2, Gm9353, Tlcd4, ENSMUSG00000104902, Gm42928, Gm42929, A530020G20Rik, A730020M07Rik, Gm43607, F3, Gm43823, Gm43609, Gm43157, Dnttip2, Fnbp1l, Arln, 4933405D12Rik, Tram1l1, Camk2d, Gm43010,
ENSMUSG00000086679, Gm42973, Tifa, Pitx2, Gm42629, Gm43072, Sec24b, Ostc, Lef1, Lef1os1, Gm42449, Gm43116, Aimp1, Tbck, Gm22322, Gm23196, Ints12, Gstcd, Mir1895, ENSMUSG00000097911, Cenpe, Cisd2, ENSMUSG00000080330, H2az1, ENSMUSG00000105676,
Dapp1, Trmt10a, Metap1, ENSMUSG00000105396, Pdlim5, Gbp7, Gbp3, Kyat3, Gm2505, Selenof, Hs2st1, ENSMUSG00000104841, Gm16215, Odf2l, Prkacb, Gm42949, Ifi44l, Ptgfr, Gm43618, Gm25056, ENSMUSG00000105698, Gipc2, ENSMUSG00000097293, Usp33, Pigk,
ENSMUSG00000064731, Gm24494, Lhx8, Negr1, ENSMUSG00000085084, Zranb2, ENSMUSG00000105834, Ptger3, Bpnt2, Fam110b, ENSMUSG00000086052, Tox, Clvs1, ENSMUSG00000092724, Mir684-2, Ints8, ENSMUSG00000084518, ENSMUSG00000080663, Tmem67, Cibar1, ENSMUSG00000080359, Gm11844, Necab1, Calb1, Ttpa,
Coq3, Gm24607, ENSMUSG00000046219, Gm11906, Ufl1, Epha7, Gm11916, ENSMUSG00000087049, Casp8ap2, ENSMUSG00000094344, Pm20d2, Akirin2, Slc35a1, Zfp292, Platr9, Gm12364, Mob3b, Lingo2, Tmem215, Aptx, Smu1, B4galt1, Spink4, Bag1, Chmp5,
Nol6, Ube2r2, Kif24, Nudt2, Sigmar1, Atp8b5, Ccdc107, Rmrp, Arhgef39, ENSMUSG00000087142, Tln1, Creb3, Spaar, Melk, ENSMUSG00000086211, Polr1e, Trmt10b, Exosc3, ENSMUSG00000088892, Gm829, Aldh1b1, Igfbpl1, Tdrd7, Trmo, Anp32b,
Coro2a, Tbc1d2, Gm568, Gm12425, ENSMUSG00000098999, Gm22670, Tex10, Pgap4, Grin3a, Smc2, Smc2os, Lexis1, Gm12478, Gm29067, Rad23b, Gm12511, ENSMUSG00000085020, ENSMUSG00000099002, Gm25053, Tmem245, Gm12530, ENSMUSG00000073846, Ecpas, Ptgr1, ENSMUSG00000092345,
Gm12593, Hsdl2, Inip, Zfp37, Bspry, Hdhd3, Alad, Pole3, 4933430I17Rik, Gm11209, Orm3, Tmem268, Tnfsf8, Gm11216, Pappa, Astn2, Tlr4, Cdk5rap2, Dmac1, ENSMUSG00000110373, ENSMUSG00000087540, Nfib, Frem1, Snapc3, Gm11414,
Gm12421, Bnc2, Adamtsl1, Dennd4c, Mir491, Ifna9, Gm13284, ENSMUSG00000054351, Gm49890, Gm49891, ENSMUSG00000083377, Plaa, Tek, Junos, ENSMUSG00000084939, Cyp2j9, ENSMUSG00000048747, ENSMUSG00000085710, ENSMUSG00000081096, Tm2d1, ENSMUSG00000088548, ENSMUSG00000076294, L1td1, Usp1, Gm12852,
Gm12681, ENSMUSG00000086096, Ror1, Cachd1, Gm24468, 0610043K17Rik, Pde4b, Prkaa2, Gm54246, Gm37253, Ssbp3, Yipf1, Dmrtb1, ENSMUSG00000085549, ENSMUSG00000087195, ENSMUSG00000028612, Shisal2a, Orc1, Prpf38a, Gm17354, Gm12741, Zfyve9, Kti12, Gm12808, Dmrta2,
ENSMUSG00000085256, Gm12805, Gm29434, Lrrc41, Uqcrh, Ipp, Gpbp1l1, Ccdc17, Gm12998, Rps8, Gm26330, Snord55, Kif2c, ENSMUSG00000087228, B4galt2, Gm12841, Atp6v0b, St3gal3, Hyi, Or13p3, Lao1, Gm12868, Zfp691, Ermap, P3h1,
AU022252, Frg2f1, Gm8439, Zmpste24, Rlf, Mfsd2a, ENSMUSG00000086443, Nt5c1a, Macf1, ENSMUSG00000087307, Mycbp, ENSMUSG00000088933, Utp11, Inpp5b, Mrps15, Mnmip1, Thrap3, 5730409E04Rik, Gm12958, Phc2, Zfp362, Gm12968, Trim62, Azin2, Rnf19b,
1700086P04Rik, Yars1, S100pbp, Sync, Rbbp4, Zbtb8os, Zbtb8b, Bsdc1, Tssk3, Fam229a, Marcksl1, Tmem234, Eif3i, Iqcc, Ccdc28b, Txlna, Tmem39b, Khdrbs1, Hcrtr1, Tinagl1, Serinc2, Fabp3, ENSMUSG00000073752, Pum1, Taf12,
Rcc1, Snora73a, Snhg3, Phactr4, Sesn2, Eya3, Gpr3, Cd164l2, Tmem222, ENSMUSG00000086850, Gpatch3, Cnksr1, Zfp593os, Gm30191, Trim63, Aunip, Selenon, Mir6403, Gm15979, Nipal3, Srsf10, ENSMUSG00000059291, Hnrnpr, Htr1d, Cdc42,
Eif4g3, 1700095J12Rik, Mul1, Pla2g2d, Pla2g5, Micos10, ENSMUSG00000092909, Gm52956, ENSMUSG00000087943, Mrto4, Emc1, Ubr4, Pax7, Gm13027, ENSMUSG00000086960, ENSMUSG00000093071, Atp13a2, Crocc, Necap2, Fbxo42, Cplane2, Arhgef19, Clcnkb, Ddi2, Pdpn,
Lrrc38, Gm13126, Tnfrsf1b, ENSMUSG00000082195, Zfp982, Gm15951, Zfp933, Mthfr, Clcn6, ENSMUSG00000078494, Fbxo44, Fbxo2, Gm13206, Exosc10, Srm, Tardbp, Ciroz, Casz1, Pex14, Cenps, Kif1b, Rbp7, ENSMUSG00000086949, Clstn1, Pik3cd,
Slc25a33, Gm16188, Gm13070, H6pd, Eno1, Gm13091, Slc45a1, Errfi1, 1700045H11Rik, Park7, ENSMUSG00000098385, Icmt, Chd5, Gm833, A430005L14Rik, Megf6, ENSMUSG00000081276, Gm13133, ENSMUSG00000086810, Mmel1, Pank4, Gm10564, Ski, Acap3, Pusl1,
C1qtnf12, Sdf4, B3galt6, Mir200a, Mir200b, Agrn, Noc2l, Fam133b, Gm43017, ENSMUSG00000104950, Lrrd1, Fzd1, Gm43112, Gm43623, Cfap69, Gm23838, Steap4, ENSMUSG00000105068, Adam22, Sema3d, Gm26918, 4930519H02Rik, Cacna2d1, ENSMUSG00000096936, Hgf,
Cd36, Gnat3, Gm43032, Gm16112, Gm21846, ENSMUSG00000096832, ENSMUSG00000105987, Snhg26, Klhl7, Nup42, ENSMUSG00000086769, Abcb8, Asic3, ENSMUSG00000104190, Gbx1, Smarcd3, ENSMUSG00000089475, 1500035N22Rik, Xrcc2, ENSMUSG00000090671, Gm43611, En2, Rbm33, Lmbr1, ENSMUSG00000097561,
Nom1, Mnx1, Ube3c, Dnajb6, ENSMUSG00000053121, Garem2, Hadha, Hadhb, Adgrf3, Cimip2c, Slc35f6, Mir5625, Mapre3, ENSMUSG00000106229, Cgref1, Ppm1g, Krtcap3, AI839979, Gm43809, Mrpl33, Mir3473e, Yes1, ENSMUSG00000107277, Gm43852, Gm43692,
Fam53a, Letm1, Nelfa, Rnf4, Gm43457, Htt, E130018O15Rik, Hmx1, ENSMUSG00000103608, Gm43377, Cpz, Trmt44, Acox3, Grpel1, 2210406O10Rik, Gm24878, Ppp2r2c, Gm26647, Jakmip1, Gm1043, Evc, Stk32b, Gm20052, Stx18, Otop1,
Drd5, Wdr1, Rab28, Mir6414, Gm42551, Fbxl5, Gm43182, Gm43184, Gm43183, Gm42750, D5Ertd615e, Ncapg, 1600023N17Rik, Gm43176, Sepsecs, Zcchc4, Sel1l3, Smim20, Tbc1d19, Gm15820, Gm18451, Gm43706, 4932441J04Rik, Cbfa2t2-ps1, Gm43721,
Gm3716, Gm42565, Tlr6, Pds5a, 9130230L23Rik, Nsun7, ENSMUSG00000106706, Limch1, ENSMUSG00000082420, Bend4, ENSMUSG00000097840, ENSMUSG00000106832, Gnpda2, Zar1, Nipal1, Tec, Slc10a4, ENSMUSG00000107087, Ociad1, Gm42732, Spata18, 1700019F05Rik, ENSMUSG00000106735, Lnx1, Gm15985,
Gm42575, Chic2, Gsx2, Pdgfra, Gm42803, ENSMUSG00000089481, Gm43658, Exoc1l, Cep135, Cracd, Hopx, ENSMUSG00000087541, Polr2b, Noa1, Gm34728, Adgrl3, Ythdc1, Slc4a4, Gm9958, Ankrd17, Ereg, Gm19610, Btc, Fam47e, Gm43172,
Paqr3, Gm8041, ENSMUSG00000067101, Bmp3, Lin54, Hpse, Gm36793, Gm17978, Ptpn13, Slc10a6, Sparcl1, ENSMUSG00000097877, Dmp1, Gbp11, Gm26519, ENSMUSG00000106438, Barhl2, ENSMUSG00000099061, Gm29464, Zfp644, Gm28039, Hfm1, Tgfbr3, Evi5, Rpl5,
Ccdc18, Tmed5, Dr1, Gm42518, ENSMUSG00000072769, Dgkq, Idua, Fgfrl1, Rnf212, Gm15446, Zfp932, ENSMUSG00000097863, Gm35315, Galnt9, ENSMUSG00000096238, Pus1, Ulk1, Chek2, Hscb, Mn1, Gm43119, E130006D01Rik, Tpst2, Gm43759, Myo18b,
Grk3, ENSMUSG00000104576, Aym1, ENSMUSG00000085713, Gm43336, Usp30, Kctd10, Ube3b, Ankrd13a, 4930515G01Rik, Oasl2, Oasl1, Gm13822, Rnf10, Rplp0, Gcn1, Prkab1, Ccdc60, Hspb8, Gm42853, Srrm4, ENSMUSG00000041512, Suds3, ENSMUSG00000086047, BC051077,
Vsig10, ENSMUSG00000072688, Rfc5, ENSMUSG00000086075, Gm9754, Gm26411, ENSMUSG00000082365, Gm43788, Gm43052, Gm43051, Gm43782, 1700081H04Rik, Tbx3, ENSMUSG00000080412, Lhx5, Lhx5as1, Slc8b1, Ddx54, Rita1, Cfap73, Oas1h, Oas1d, Tmem116, Erp29, Aldh2,
Gm42879, Gm43571, LOC118568726, Hvcn1, P2rx7, Gm44574, Gm43413, Mlxip, Gm15747, Zcchc8, Hcar1, Vps37b, ENSMUSG00000106261, Arl6ip4, Mphosph9, Mtrfr, Snrnp35, Rilpl1, Gm43034, Ddx55, Gm32585, Scarb1, ENSMUSG00000104932, Ubc, Gm10382,
Dhx37, Bri3bp, Slc15a4, Gm43474, ENSMUSG00000105271, Ran, ENSMUSG00000104681, Phkg1, Vkorc1l1, Tpst1, Kctd7, Sbds, Tyw1, Gm43483, Gm42989, Gm43019, Gm43187, Gm36667, Rcc1l, B230377A18Rik, Gtf2ird2, Clip2, Gm42884, Lat2, Eln,
ENSMUSG00000107318, Cldn4, ENSMUSG00000106913, Dtx2, Upk3bl, Orai2, Vgf, Serpine1, Gm42456, Ufsp1, Srrt, Trip6, Epo, ENSMUSG00000029720, Nyap1, Ppp1r35, Ap4m1, Mcm7, Mblac1, Foxl3, ENSMUSG00000086873, Sun1, ENSMUSG00000095016, Uncx, Gm43195,
ENSMUSG00000087248, Eif3b, Grifin, Sdk1, Fscn1, Gm43378, ENSMUSG00000090981, Zfp12, Zfp316, BC030343, Rac1, ENSMUSG00000091351, ENSMUSG00000093856, Nptx2, Kpna7, Arpc1b, Atp5mf, Gm15739, Gpr12, 4930573C15Rik, Rpl21, Pomp, Slc46a3, ENSMUSG00000084513, Katnal1,
Gm15409, Gm15408, Gm42787, Gm42788, Uspl1, Mm2pr, ENSMUSG00000107271, Gm21221, Brca2, Gm23641, N4bp2l1, N4bp2l2, Gm26013, ENSMUSG00000106692, Kl, Rfc3, Gng11, Gm37883, Casd1, Pon3, Dlx6, Asns, Glcci1, Ica1, Vwde,
Smim30, 1110019D14Rik, Mdfic, Gm4876, Cav2, ENSMUSG00000098570, Gm15593, Cttnbp2, Lsm8, ENSMUSG00000106874, Kcnd2, Ing3, Fezf1, Cadps2, Iqub, Lmod2, Grm8, ENSMUSG00000043340, Gm42547, Impdh1, Gm26021, ENSMUSG00000092956, Smo, Strip2, Smkr-ps,
Nrf1, Mir96, Mir183, Klhdc10, 1700012C14Rik, ENSMUSG00000086854, ENSMUSG00000086542, Mir335, Klf14, Gm43800, Mkln1, Mkln1os, 1700012A03Rik, Stra8, Trim24, Fmc1, Luc7l2, Gm26008, 8030453O22Rik, Ndufb2, Gm16272, Gm7554, Agk, Clcn1, Rny1,
AI854703, Tra2a, Spmip4, Gm3017, Gm32479, ENSMUSG00000108236, Hoxa1, 5730596B20Rik, Gm29430, Hoxa6, Hoxa3, Gm28308, Hoxa11, ENSMUSG00000086427, ENSMUSG00000098435, ENSMUSG00000098717, ENSMUSG00000098969, Gm5306, Tril, ENSMUSG00000094527, Ggct, Gm34358, Adcyap1r1, Neurod6, ENSMUSG00000108260,
Pyurf, Vopp1, Gm25726, Gprin3, Hpgds, Ndnf, Prdm5, ENSMUSG00000085689, Gng12, ENSMUSG00000053442, Igkv1-135, Igkv1-88, Igkv8-30, Igkv8-28, Gm42720, Eif2ak3, Smyd1, Kdm3a, Reep1, Immt, Gm44771, 4933431G14Rik, 0610030E20Rik, Gm45051, Tmem150a,
Mat2a, Particl, Retsat, Elmod3, Tcf7l1, Tmsb10, ENSMUSG00000107440, Gm44202, Pole4, Dok1, Aup1, Htra2, Mrpl53, ENSMUSG00000087578, Mogs, Dguok, Paip2b, Gm44127, ENSMUSG00000072950, Spr-ps1, Emx1, Sfxn5, Egr4, Dusp11, Add2,
Gm44090, Gm44089, Timcc, Pcbp1, Gmcl1, Gm44036, Gm44152, Gfpt1, Gm44415, Gkn3, Arhgap25, Gm44198, Isy1, Copg1, Rpn1, Eefsec, ENSMUSG00000107561, ENSMUSG00000097730, Abtb1, Gm15612, Tpra1, Gm20426, Aldh1l1, Gm44105, Gm44278,
Gm44002, ENSMUSG00000107397, Gm45218, Gm45217, Slc6a6, ENSMUSG00000108574, Gm15737, 4930511E03Rik, ENSMUSG00000093999, Nup50l, Tafa4, Tmf1, ENSMUSG00000108185, Frmd4b, Prok2, Gm26748, Gm44116, Shq1, Gm44436, Gm15631, Trnt1, ENSMUSG00000098674, Bhlhe40, 0610040F04Rik, Grm7,
Gm20387, Mtmr14, Tada3, Arpc4, Ttll3, Rpusd3, Brk1, Vhl, Gm44167, Slc6a11, Vgll4, Timp4, Mkrn2, Rpl32, Snora7a, Plxnd1, Washc2, 9530062K07Rik, Gm44103, Marchf8, Gm44957, Or13a1, Or6d13, Or6d14, Rassf4,
ENSMUSG00000108038, Cxcl12, ENSMUSG00000042087, Zfp248, Erc1, Ninj2, Tmem121b, Atp6v1e1, Bid, Gm4651, Mical3, Pex26, Slc6a13, Slc6a12, A2m, Apobec1, Gm5112, Foxj2, Gm26826, Gm50463, C1rl, Spsb2, Cdca3, Usp5, Lpar5,
Mir8113, Ntf3, 9330179D12Rik, Gm43636, Gm42738, Prmt8, 4921513H07Rik, Tex52, Gm44596, Nrip2, Gm15862, Clec2d, Clec12a, Magohb, Gm44958, Etv6, Lrp6, Borcs5, Gm22881, H2aj, ENSMUSG00000105415, Wbp11, BC049715, Mgp, Strap,
Mgst1, A830011K09Rik, Igbp1b, ENSMUSG00000089558, Plekha5, Gm30524, Pde3a, ENSMUSG00000100707, Recql, Golt1b, Ldhb, Kcnj8, 5330439B14Rik, Abcc9, Gm7457, Etnk1, Bcat1, Etfrf1, Dnai7, Kras, ENSMUSG00000087204, Rassf8, ENSMUSG00000085658, Fgfr1op2, Ints13,
Tm7sf3, Med21, Ppfibp1, Rep15, Mrps35, Mansc4, Klhl42, Ccdc91, ENSMUSG00000072660, Far2, ENSMUSG00000086777, Ergic2, 4732416N19Rik, Gm15763, ENSMUSG00000063171, Gm44115, Ipo8, 2610017A05Rik, Gm15780, Resf1, Bicd1, Cacng6, 3300002P13Rik, 9430041J12Rik, Rdh13,
ENSMUSG00000108392, Hspbp1, Kmt5c, Il11, Shisa7, Zfp628, Zfp524, Gm44973, Zfp784, Ccdc106, Gm15510, Zfp444, Gm16307, Gm20715, Or10am5, Or5bw2, Peg3, Usp29, ENSMUSG00000098657, Zfp954, Zfp773, Zfp418, ENSMUSG00000110105, Zfp324, Zbtb45,
Gm45409, Ccdc9, Gm45510, Tmem160, Strn4, Prkd2, Hif3a, Psg25, Gm44566, ENSMUSG00000086533, Rsph6a, Dmwd, Gipr, Gm25134, ENSMUSG00000089636, Ppm1n, Ercc1, Ercc2, Klc3, Mark4, Exoc3l2, Bcam, Gm26600, Igsf23, Zfp112,
Zfp235, Zfp61, ENSMUSG00000108567, Irgc, Grik5, Zfp526, Tmem145, Dmac2, Hnrnpul1, Axl, Cyp2s1, Gm46015, Rab4b, Gm44641, Prx, ENSMUSG00000087371, Hipk4, Fbl, ENSMUSG00000109015, Eid2b, Selenov, 1700028B04Rik, ENSMUSG00000108925, Fbxo17, Mrps12,
Sars2, Ech1, Lgals7, Ggn, Ppp1r14a, Dpf1, Gm44632, Gm26810, Syne4, Sdhaf1, Arhgap33, Psenen, U2af1l4, Gm49396, Rbm42, Dmkn, Ffar2, Gm29439, Scn1b, Uba2, Lsm14a, ENSMUSG00000108732, Gm12781, Cebpg, ENSMUSG00000108333,
Gm45096, Gm24505, Cep89, Faap24, Ankrd27, Pdcd5, Uri1, ENSMUSG00000108334, Ccne1, 1600014C10Rik, ENSMUSG00000074903, Gm28807, Vstm2b, A230077H06Rik, Zfp788, Zfp141, Zfp719, Klk9, Klk1b7-ps, Klk1b19-ps, Gm18905, Syt3, Emc10, Garin5a, Mybpc2,
Nr1h2, Kcnc3, ENSMUSG00000109491, Akt1s1, Tbc1d17, Mir707, Pnkp, Rras, Pth2, Kash5, Rpl14-ps1, Dhdh, ENSMUSG00000109632, Ca11, ENSMUSG00000109602, Kcnj11, Gm45486, Myod1, Kcnc1, ENSMUSG00000094229, Tph1, Saal1, Ldha, Misfa, Zdhhc13,
E2f8, Gm2788, Gm45282, Gm45207, ENSMUSG00000109203, ENSMUSG00000108950, Gm37613, Siglech, Nipa2, ENSMUSG00000087178, Gabra5, Atp10a, ENSMUSG00000093170, Mir344c, Mir344, ENSMUSG00000094304, ENSMUSG00000095154, Magel2, Gm44718, Gm44627, Apba2, Gm44795, Gm23042, Gm44752, Gm44753,
ENSMUSG00000109039, Lysmd4, 1700112J16Rik, Gm44669, Arrdc4, ENSMUSG00000108821, Nr2f2, Gm7656, ENSMUSG00000109021, 6030442E23Rik, Gm44645, Gm44734, Gm44738, Gm45007, Gm45004, Slco3a1, Sv2b, 1500012K07Rik, Gm44834, Klhl25, ENSMUSG00000108788, ENSMUSG00000052629, ENSMUSG00000059146, Det1, ENSMUSG00000108791,
Isg20, Mir9-3hg, Mir9-3, ENSMUSG00000102995, Mesp1, Arpin, Gm21057, Gm45206, ENSMUSG00000082954, Ngrn, Vps33b, Man2a2, Gm44851, Gm15880, Crtc3, Gm44899, Zfp592, Gm44967, Rps17, Cpeb1, 2900076A07Rik, 3110040N11Rik, Gm45845, Gm45016, Tm6sf1,
ENSMUSG00000030636, Gm44724, Gm10610, Tmc3, Cfap161, Mesd, Gm49493, Abhd17c, ENSMUSG00000097016, Gm44928, Fah, Me3, ENSMUSG00000092071, Ccdc90b, Ddias, Prcp, Gm26862, ENSMUSG00000108532, ENSMUSG00000108628, Tenm4, ENSMUSG00000089259, Clns1a, Rsf1os2, Aqp11, Gucy2d,
Lrrc32, Gm44934, Rps3, Snord15a, Neu3, Rnf169, Gm44571, ENSMUSG00000099137, Fam168a, Stard10, ENSMUSG00000110239, Inppl1, Lrrc51, Art5, Pgap2, Nup98, Rrm1, Trim21, Trim12c, Or52n4, Fhip1b, Gm45885, Smpd1, Gm22504, Rrp8,
Ilk, Taf10, Olfml1, Ppfibp2, Eif3f, Ric3, Dennd2b, Akip1, Scube2, Gm23100, Ipo7, Swap70, Gm45515, Adm, Ampd3, B430319F04Rik, Irag1, ENSMUSG00000085049, ENSMUSG00000085945, 4930543E12Rik, Spon1, Copb1, Psma1, Cyp2r1, Gm15500,
Calcb, Insc, ENSMUSG00000077644, Sox6, ENSMUSG00000030664, Nucb2, Smg1, 4930583K01Rik, Gm45155, Coq7, Tmc5, Ccp110, Gpr139, Acsm5, Lyrm1, Dcun1d3, Ldaf1, ENSMUSG00000109445, Crym, Vwa3a, Gm44661, Sdr42e2, Mettl9, Gm44985, Rbbp6,
ENSMUSG00000108452, Lcmt1, Gm25759, Gm44876, Lat, Atxn2l, Cln3, Nupr1, Sgf29, 2510046G10Rik, Mapk3, Tbx6, Ppp4c, Fimp1, Gm44854, Kctd13, Cdipt, Cdiptos, Prrt2, AI467606, Cd2bp2, Zfp771, Sephs2, Gm44729, Itgal,
Prr14, Fbrs, Rnf40, Cfap119, Ctf1, ENSMUSG00000108437, Itgad, Armc5, Mir3103, Mcmbp, ENSMUSG00000108713, Wdr11, ENSMUSG00000108481, Pstk, Gm44624, Hmx3, Gm44891, Fam53b, ENSMUSG00000097595, Edrf1, ENSMUSG00000050066, Dock1, Insyn2a, ENSMUSG00000109898, ENSMUSG00000110078,
C030029H02Rik, Gm45280, Gm45499, Ebf3, Tcerg1l, Dpysl4, Cfap46, Kndc1, Mir202, ENSMUSG00000085354, Mir7686, Fuom, Echs1, Paox, Or6f2, Scart2, Or13a24, Syce1, Sirt3, Psmd13, Ifitm1, Ifitm3, Rnh1, Hras, Lrrc56,
Rassf7, Phrf1, Sct, Cd151, Chid1, Ap2a2, Krtap5-23, Gm19094, Gm49369, Syt8, Prr33, Mrpl23, Ins2, Cd81, R74862, Tssc4, ENSMUSG00000098859, ENSMUSG00000099151, Nap1l4, Cars1, ENSMUSG00000086828, Nadsyn1, Ano1, Fgf3, Ccnd1,
Mrgprf, Arhgef18, Mcoln1, Pnpla6, Stxbp2, Fcor, Gm39121, Map2k7, Gm49320, Tgfbr3l, Timm44, ENSMUSG00000087876, Ccl25, Elavl1, Shcbp1, ENSMUSG00000109515, ENSMUSG00000108941, Gm44761, ENSMUSG00000109271, Gm32540, 4833411C07Rik, 3930402G23Rik, Irs2, ENSMUSG00000085573, Gm6524,
Tex29, Gm33175, ENSMUSG00000109582, Proz, Tfdp1, Gas6, Rasa3, Tdrp, Dlgap2, Gm26184, Csmd1, Gm16725, Angpt2, Xkr5, Gm10060, Vdac3, Ap3m2, ENSMUSG00000054822, Gpat4, ENSMUSG00000103925, Gins4, Zmat4, Tcim, Adam32, Letm2,
ENSMUSG00000043794, Ddhd2, Gm17484, Rnf170, Hook3, Gm45692, Adrb3, ENSMUSG00000109674, ENSMUSG00000097776, Mak16, Dctn6, ENSMUSG00000110178, ENSMUSG00000110130, Eri1, 5430403N17Rik, ENSMUSG00000110236, Sgcz, Tusc3, B430010I23Rik, Fam149a, ENSMUSG00000110374, Enpp6, Ing2, ENSMUSG00000074357, Gm45830,
Gm45577, Aga, Asb5, Gpm6a, Glra3, Hpgd, Hdnr, Hmgb2, Galnt7, ENSMUSG00000110289, Aadat, Hpf1, Cbr4, Gm22324, Spock3, Tmem192, Gm45242, Marchf1, Gm32568, Gm45880, Csgalnact1, Ints10, Lpl, Atp6v1b2, Slc18a1,
Lpar2, Tssk6, Gm25906, Borcs8, Rfxank, Upf1, Comp, Klhl26, Isyna1, Gm45546, Gm3336, Pde4c, Mpv17l2, Slc5a5, Babam1, Ushbp1, Ankle1, Gtpbp3, Tmem221, Jak3, Hmgn2-ps, Klf2, Med26, ENSMUSG00000093276, Sin3b,
Hmgxb4, Nr3c2, Tmem184c, Ttc29, Slc10a7, Zfp827, ENSMUSG00000094594, Gypa, Usp38, Gm45538, Noazfp, Clgn, Scoc, Ndufb7, ENSMUSG00000110580, Tecr, Ddx39a, Asf1b, Gm10644, Samd1, ENSMUSG00000074215, Dcaf15, Mir27a, Mir24-2, Mir23a,
Gm26532, Mir3074-2, Yju2b, ENSMUSG00000086067, Nacc1, Farsa, Syce2, Gng14, Zfp791, Vps35, Orc6, Mylk3, 4921524J17Rik, 1700051O22Rik, Siah1a, ENSMUSG00000074178, Gm27168, Tent4b, Gm45496, Gm45504, Tox3, Gm22428, Aktip, Gm45666, ENSMUSG00000110138,
Gm45334, Irx6, Slc6a2, Gnao1, Gm30606, Gm45873, Mt1, Gm45804, ENSMUSG00000110710, Herpud1, Gm15890, Psme3ip1, Rspry1, Arl2bp, Pllp, Ccdc102a, Gm45757, Cfap20, Csnk2a2, Gm6013, Ndrg4, Setd6, Cnot1, 4930513N10Rik, Slc38a7,
Cdh11, 1600027J07Rik, Bean1, Gm10631, Tk2, ENSMUSG00000110642, Terb1, Rrad, Ciao2b, ENSMUSG00000064494, ENSMUSG00000110611, E2f4, Elmo3, Atp6v0d1, ENSMUSG00000104168, Agrp, Gm5914, Carmil2, Enkd1, 4933405L10Rik, Cenpt, Pskh1, Gm45752, Dpep2, Dus2,
Ddx28, Gm27956, Slc7a6, Zfp90, Cdh3, ENSMUSG00000060019, Cdh1, Tango6, Vps4a, Gm16208, Pdf, Cyb5b, D030068K23Rik, Pkd1l3, Ist1, Phlpp2, Gm17344, Marveld3, Zfp612, Gm17720, Tle7, ENSMUSG00000090039, Cog4, Fcsk, Ddx19b,
Glg1, Mir1957b, Cfdp1, Adat1, Mon1b, Nudt7, Dynlrb2, Gm20694, ENSMUSG00000092818, Hsd17b2, Gm45776, Cdh13, Hsbp1, Mbtps1, ENSMUSG00000110453, Gm45747, Meak7, ENSMUSG00000097702, Gm26537, ENSMUSG00000097783, Jph3, Klhdc4, ENSMUSG00000077421, Gm37497, Mir7237,
Zfp469, Zc3h18, Il17c, Cdt1, Pabpn1l, Mir6396, Spg7, Sult5a1, ENSMUSG00000069862, Chmp1a, Spata33, Cdk10, Spire2, Ccsap, Gm29773, Gm45890, Taf5l, 2310022B05Rik, Gm16237, Map10, Pcnx2, A730098A19Rik, Slc35f3, Coa6, Irf2bp2,
Gm31718, Gm26397, Gria4, Pdgfd, Yap1, Gm45494, Maml2, 1700019J19Rik, Gm47564, Cwc15, Kdm4d, Amotl1, ENSMUSG00000111540, Gm47214, Hephl1, ENSMUSG00000077614, Mir7650, ENSMUSG00000111508, Fat3, Zfp558, Zfp560, ENSMUSG00000110910, Zfp426, Zfp266, Ubl5,
Pin1, Mir1900, Gm47079, Gm26592, Fdx2, Gm49373, Tyk2, Atg4d, Kri1, Cdkn2d, Ap1m2, Ilf3, Ldlr, ENSMUSG00000097155, Ccdc159, Tmem205, Ecsit, ENSMUSG00000111856, Acp5, Zfp599, Gm39307, Gm48652, Bmper, Gm18377, E130101E03Rik,
Glb1l2, Opcml, Gm15606, Ntm, Gm47716, Aplp2, ENSMUSG00000111468, Gm18226, Arhgap32, Kcnj5, Gm31871, Kirrel3, ENSMUSG00000088056, Srpra, Foxred1, Stt3a, Gm26787, Gm48717, Esam, Or8b8, Gm45701, Zfp202, Gm5055, ENSMUSG00000064791, Gm48814,
ENSMUSG00000111511, ENSMUSG00000110937, ENSMUSG00000093745, Arhgef12, Oaf, D630033O11Rik, Gm36799, ENSMUSG00000111415, Gm20444, Rnf26, Gm26737, Gm49380, Mcam, ENSMUSG00000097617, Nherf4, Nlrx1, Dpagt1, Hmbs, Gm26306, Gm47204, Cxcr5, Gm47230, Ddx6, Gm24166, Ift46,
Tmprss4, Il10ra, Lncbate3, Cep164, Bace1, Pcsk7, Rnf214, Pafah1b2, Sik3, Gm31816, Nxpe4, Gm5617, Rbm7, Zw10, ENSMUSG00000105991, Bco2, Il18, Dixdc1, Ppp2r1b, Sik2, Hoatz, Mir34c, Btg4, Gm32742, Fdx1,
Ddx10, Slc35f2, Dmxl2, Crabp1, Gm47887, Etfa, Gm36940, Gm26868, Cimap1c, Snupn, Edc3, Ubl7, ENSMUSG00000097604, Loxl1, Nptn, Rec114, Bbs4, Gm49759, Gramd2a, Gm17853, Lrrc49, ENSMUSG00000111147, ENSMUSG00000111033, Gm19208, ENSMUSG00000088986,
Gm2553, Lctl, ENSMUSG00000093239, Uchl4, Megf11, Hacd3, Dpp8, ENSMUSG00000095738, Pdcd7, Oaz2, Csnk1g1, Herc1, Gm28379, Aph1c, Gm17098, Rab8b, 4930502A04Rik, Ice2, ENSMUSG00000086399, Gm47233, Myo1e, Sltm, Gm37663, ENSMUSG00000104432, Gm25045,
Gm27255, Mns1, Tex9, Rfx7, Gm7265, Gm44503, Dnaaf4, ENSMUSG00000096559, Gm16551, Myo5c, Leo1, Lysmd2, Fbxo9, ENSMUSG00000065037, C920006O11Rik, Ddx43, ENSMUSG00000090724, ENSMUSG00000091147, Cox7a2, ENSMUSG00000092581, Gm20648, Phip, Lca5, Sh3bgrl2, Gm39384,
Bckdhb, Gm36278, ENSMUSG00000056031, Dop1a, Gm28231, Nt5e, 9430037G07Rik, Gm47410, Ankrd34c, Tbc1d2b, Gm37545, 4933400C23Rik, Chst2, Paqr9, ENSMUSG00000100825, Pls1, Xrn1, ENSMUSG00000097777, Gm38375, Lrrc78, ENSMUSG00000101615, Rasa2, Pxylp1, Clstn2, Gm37637,
Mrps22, Prr23a2, Prr23a3, Foxl2, Foxl2os, Gm1123, Gm2950, Mras, Gm28586, Slc35g2, Gm37962, ENSMUSG00000100807, Gm37260, Ephb1, Gm29143, Trf, Tmem108, Nphp3, Gm33054, Dnajc13, Gm37563, Pik3r4, Glyctk, Acy1, Dcaf1,
Dock3, ENSMUSG00000092963, Hemk1, Rassf1, Hyal3, Naa80, Sema3b, Mon1a, Traip, Rnf123, 4930447F24Rik, Gpx1, Gm37963, Lamb2, Qars1, Impdh2, Arih2, ENSMUSG00000095798, Slc25a20, Prkar2a, Gm37714, ENSMUSG00000103785, Uqcrc1, Trex1, Ccdc51,
Tma7, Gm7628, Mir7089, Map4, Nradd, Ccrl2, Mlh1, Epm2aip1, Stac, Fbxl2, Cmtm6, Cmtm7, Zcwpw2, Cmc1, Gm17399, Gm45897, Gm16295, Dlec1, Acaa1a, Scn5a, Csrnp1, ENSMUSG00000111639, Slc25a38, Rpsa, Gm24044,
Gm15566, Eif1b, D830035M03Rik, Entpd3, Gm34425, Cck, Vipr1, Lyzl4, Gm47111, Gask1a, Gm35454, Gm47134, ENSMUSG00000088086, Gm35549, 1110059G10Rik, Kif15, ENSMUSG00000110834, 2010315B03Rik, Ppp2r3d, Gm26618, Shroom4, 2010204K13Rik, ENSMUSG00000084150, Pcsk1n, Hdac6,
Tbc1d25, Porcn, Lancl3, Xk, Rpgr, Mid1ip1, Gm14493, AA414768, 5730405O15Rik, Ndp, Syn1, Gm14549, Gm14541, Nkap, Zbtb33, ENSMUSG00000081398, Tex13c1, Utp14a, Elf4, Rab33a, Mbnl3, ENSMUSG00000086173, Rtl8c, Rtl8b, AW822252,
Zfp449, Slc9a6, Fhl1, Htatsf1, Arhgef6, Ldoc1, Slitrk2, Bcap31, Plxnb3, Idh3g, Ssr4, Pdzd4, Arhgap4, Naa10, Irak1, Mir718, Mir5132, Rpl10, Tafazzin, Dnase1l1, Atp6ap1, Gm14717, ENSMUSG00000084202, Gm14748, Prkx,
Cfap47, Gm26174, Gk, Pcyt1b, Eif2s3x, Gm14826, Maged1, Spin4, ENSMUSG00000083789, Eda2r, Ophn1, Efnb1, Gm14808, Igbp1, Gdpd2, ENSMUSG00000085314, Gm14902, Dlg3, Gm14842, Foxo4, Zmym3, Rtl5, Rps4x, Gm19200, Chic1,
Tsix, Xist, Gm14860, Nexmif, Gm44593, Gm14939, Gm14909, ENSMUSG00000084047, Cenpi, Drp2, Mir7093, 5730412P04Rik, Tceal8, Morf4l2, BC065397, Gm15040, Rnf128, Ripply1, Frmpd3, Irs4, ENSMUSG00000086426, Gm25915, Chrdl1, Capn6, ENSMUSG00000105967,
Gm8199, Vcf2, Apex2, Maged2, Itih6, Fgd1, Gm15138, Hsd17b10, Ribc1, Smc1a, Kdm5c, Tspyl2, Usp51, Mageh1, 9530051G07Rik, Ubqln2, Gm8569, Sat1, Acot9, Gm15172, Rps6ka3, Pdha1, Adgrg2, Phka2, Scml2,
ENSMUSG00000065943, Gm15203, Txlng, Syap1, Gemin8, Tceanc, Frmpd4, G530011O06Rik, ENSMUSG00000086695, Gm15726

Transcription factor: Ascl1 (achaete-scute family bHLH transcription factor 1)
